Organism: Homo sapiens
Source: Human Phenotype Ontology gene annotations

Genes with this phenotype in their diseases (2):
- CHST14 (carbohydrate sulfotransferase 14): Musculocontractural Ehlers-Danlos syndrome (ORPHA:2953, frequent)
- DSE (dermatan sulfate epimerase): Musculocontractural Ehlers-Danlos syndrome (ORPHA:2953, frequent)

Phenotype: Bladder stones
Buildups of minerals that form in the urinary bladder.
Identifier: HP:0010474
Synonyms: Cystolithiasis
Parent terms: is a Abnormal bladder morphology
